clinical modifier
Homo sapiens, Harmonizome dataset GWASdb SNP-Phenotype Associations

This subontology is designed to provide terms to characterize and specify the phenotypic abnormalities defined in the Phenotypic abnormality subontology, with respect to severity, laterality, age of onset, and other aspects. (Human Phenotype Ontology, HP_0012823)

Link: http://jjwanglab.org/gwasdb/gwasdb2/gwasdb2/go_trait/HP:0012823
Set type: phenotype
Association: gene-phenotype associations by manual GWAS curation
Measurement: genetic association by data aggregation from genome-wide association and other genetic association studies

Genes (40):
NRXN1, APBA2, MSRB3, PTPRD, CADM2, SLA, FBN2, GRIK2, PPFIBP1, LILRB4, HS6ST3, LINC00309, GRIN2B, NLRP13, CFL1P1, OTOG, TECTB, KCNJ6, CLYBL, LINC02389, KRT33A, RASGRF2, DTX4, FRA10AC1, MSH3,
AFAP1, FBXO42, MIR205HG, MTAP, NPAS2, PIP5K1B, MAGI3, SEM1, KLHL32, SIX6, RNLS, NLRP11, TCERG1, ARHGAP20, SCN8A
